GO term: dolichol kinase activity
Species: Xenopus tropicalis
Database: Gene Ontology annotations
Description: Catalysis of the reaction: CTP + dolichol = CDP + dolichyl phosphate.
Identifier: GO:0004168
Parent terms: is a kinase activity; is a phosphotransferase activity, alcohol group as acceptor
Aspect: molecular function
Evidence codes: IBA biological aspect of ancestor; IEA electronic annotation

Genes annotated directly (1):
- dolk (dolichol kinase): enables, IEA; IBA
